# Frmd4a

Organism: Mus musculus
Source: miEAA, miRTarBase mature

microRNAs (10):
- mmu-miR-186-5p
- mmu-miR-1954
- mmu-miR-301b-3p
- mmu-miR-34b-5p
- mmu-miR-425-5p
- mmu-miR-466b-5p
- mmu-miR-466c-5p
- mmu-miR-466o-5p
- mmu-miR-511-3p
- mmu-miR-9-5p
